Organism: Homo sapiens
Source: Harmonizome dataset DisGeNET Gene-Disease Associations
Set type: disease
Association: gene-disease associations curated from genetic association studies
Measurement: genetic association by data aggregation from genome-wide association and other genetic association studies

Genes (7):
- MMP14 (matrix metallopeptidase 14)
- NPPC (natriuretic peptide C)
- AGT (angiotensinogen)
- SERPINE1 (serpin family E member 1)
- PLG (plasminogen)
- VEGFA (vascular endothelial growth factor A)
- CRP (C-reactive protein)

Gene list: Mural Thrombus Of Heart
Link: https://www.disgenet.org/browser/0/1/0/C1260883
